Organism: Homo sapiens
Source: Harmonizome dataset DisGeNET Gene-Disease Associations
Set type: disease
Association: gene-disease associations curated from genetic association studies
Measurement: genetic association by data aggregation from genome-wide association and other genetic association studies

Genes (28):
- ABCC9 (ATP binding cassette subfamily C member 9)
- ANGPT1 (angiopoietin 1)
- APOE (apolipoprotein E)
- CCL2 (C-C motif chemokine ligand 2)
- CCR5 (C-C motif chemokine receptor 5)
- CD40LG (CD40 ligand)
- CSF3 (colony stimulating factor 3)
- DNAAF1 (dynein axonemal assembly factor 1)
- EDN1 (endothelin 1)
- EPO (erythropoietin)
- EPOR (erythropoietin receptor)
- FGF2 (fibroblast growth factor 2)
- FGF4 (fibroblast growth factor 4)
- GSK3B (glycogen synthase kinase 3 beta)
- HGF (hepatocyte growth factor)
- KCNJ8 (potassium inwardly rectifying channel subfamily J member 8)
- KLF15 (KLF transcription factor 15)
- LOX (lysyl oxidase)
- MMP9 (matrix metallopeptidase 9)
- NUDT6 (nudix hydrolase 6)
- PROM1 (prominin 1)
- SCN5A (sodium voltage-gated channel alpha subunit 5)
- SCO2 (synthesis of cytochrome C oxidase 2)
- SPP1 (secreted phosphoprotein 1)
- TM7SF2 (transmembrane 7 superfamily member 2)
- TMSB4X (thymosin beta 4 X-linked)
- TYMP (thymidine phosphorylase)
- VEGFA (vascular endothelial growth factor A)

Gene list: Chronic Myocardial Ischemia
Link: https://www.disgenet.org/browser/0/1/0/C0264694
